hyperosmotic response
Homo sapiens, Harmonizome dataset GO Biological Process Annotations

Any process that results in a change in state or activity of a cell or an organism (in terms of movement, secretion, enzyme production, gene expression, etc.) as a result of detection of, or exposure to, a hyperosmotic environment, i.e. an environment with a higher concentration of solutes than the organism or cell. (Gene Ontology, GO_0006972)

Link: http://amigo.geneontology.org/amigo/term/GO:0006972
Set type: biological process
Association: gene-biological process associations from curated gene annotations
Measurement: association by literature curation

Genes (21):
- AQP1 (aquaporin 1 (Colton blood group))
- AQP2 (aquaporin 2)
- AQP4 (aquaporin 4)
- ARHGEF2 (Rho/Rac guanine nucleotide exchange factor 2)
- AVP (arginine vasopressin)
- EPO (erythropoietin)
- HNMT (histamine N-methyltransferase)
- OXT (oxytocin/neurophysin I prepropeptide)
- PDPK1 (3-phosphoinositide dependent protein kinase 1)
- PKN1 (protein kinase N1)
- RAC1 (Rac family small GTPase 1)
- RCSD1 (RCSD domain containing 1)
- SLC12A2 (solute carrier family 12 member 2)
- SLC6A12 (solute carrier family 6 member 12)
- SST (somatostatin)
- TACR3 (tachykinin receptor 3)
- TLR3 (toll like receptor 3)
- TRPV4 (transient receptor potential cation channel subfamily V member 4)
- XRCC5 (X-ray repair cross complementing 5)
- XRCC6 (X-ray repair cross complementing 6)
- YBX3 (Y-box binding protein 3)
